E2F8 (E2F transcription factor 8) (part 3 of 4)
Homo sapiens, TFLink, small- and large-scale evidence

Targets, continued:
ZNF750 IFT122 GPR37 STING1 CABYR ACACB POLR2A SNX1 APBA1 CLK1 C1QTNF9 FBXL17 SLC16A5 GNA14 LTV1 CNTD1 TRNP1 AMPH ADCYAP1 MTHFD1L ZNF8 RPP30 SLC15A4 H3C15 LAD1
EIF2D DLK2 LY86 ZNF3 SH3TC1 AK2 RLBP1 CCT3 SPRYD7 SNAP47 RAB3A CEP192 SPATA18 SQSTM1 TNFRSF10A NISCH LRFN3 LMO2 GAL3ST3 NFKBIE ULBP2 REEP1 COPG1 USP21 SYK
PFKP CFAP210 ZNHIT1 OTP SEL1L2 ELF3 NKX6-3 SMIM22 DEF8 DENND2C ANKRA2 CCDC120 BAG2 KCTD12 SCRN3 HCFC2 GET3 GCAT CDC42EP3 TRDV1 SLC39A4 AKAIN1 AP5S1 SRP68 CLDND2
LRRN3 ATN1 ICAM1 SLC17A7 SIRAL1 PCBP3 SLC37A3 ZNF341 CUX2 ILRUN OSBPL5 TMEM247 KRT27 MAPK8IP2 SEMA5A HNF4A EDN1 ADAM8 KPNA3 DRAM2 LIAS AURKB PTPRJ DUSP3 MDH1B
PSMD8 GOLGA2 TBC1D10B TRAF3IP3 MAP2K5 MRPS28 FAM221A MESP2 PCDHA12 APELA FOCAD EPHB2 PPP1R8 EYS LCTL TTLL7 AGO4 BABAM2 ADGB CSNK1G3 CDCA5 INHA CNTN5 ZNF578 RAD23A
SGPP2 BECN1 DAB1 MLXIP CACNA2D4 RGMA BMI1 CLIP1 GLB1 MFSD12 DERL2 ZNF350 STX18 BCORL1 IGLL1 RMDN3 MIEF2 DNAH2 TRIAP1 CDK5RAP1 THOC7 EIF5A PRELID3A ST3GAL5 ANKRD52
ELOVL7 FRMD5 APBB3 IDH2 HTR3D RNF43 SFRP2 NCR3 TBK1 ZNF747 CPA4 TNFSF15 CEP85 SEPTIN2 PTGIR KLK10 SLC4A5 ZNF277 SH3KBP1 CD1D FOXS1 NTNG2 RBBP7 DDX52 TACC1
GPD1L DRC12 MAP3K5 N4BP2L1 OXNAD1 CENPV ABCC3 FCGR1A PLEKHG6 WT1 CEP89 YTHDC2 PKD1L2 SV2C SCGN VCP C4orf36 STAT2 AKR7A2 WDR81 GLIPR1L1 ZNF738 TMBIM4 IL9R UBE3D
STOX1 UBE2G2 DNAJC8 UBE2D1 ADAM22 LMTK2 AP2B1 ZNF333 PRL SKA3 GEMIN6 SUMO3 SCIN FMC1 SMTNL2 LIFR ANXA6 ZNF75A IFI27L2 NT5C1A PHOSPHO1 MAIP1 SLC25A44 RFX2 DEK
PCCA GLIPR1 PDIA5 GPR137 MMD CYP2R1 TRIM34 PFKM CYB561D1 ZNF777 HBS1L KIF7 PEX2 COL9A3 AP3S2 SLC35G2 DHCR7 ASAP1 ITGA7 SUGP2 PDE7B TMEM184C MICALL1 CELSR1 AADAT
FAM153B PGGHG PQBP1 CUX1 SPI1 ZFAND6 CD320 LHB CCT8 NACA NDUFV2 P2RX5 SEPTIN10 SCOC TSTD3P JKAMP KREMEN2 GNAI1 COL7A1 ORC5 NMT1 SPRY4 RPL8 IL6R IGF2BP1
CHRNA3 DIP2A P2RY8 VAMP5 APBA3 ZNF670 TRPC6 CDC42EP5 TMEM243 NOC4L TXNRD2 MTMR9 ADGRB2 LAMA2 MED29 NOCT TRIOBP TPH2 ARHGEF17 ARNT LUC7L3 PITPNC1 DNAJC7 ACOT11 SLC3A2
ARL3 SIK3 GAS2L1 HROB HIVEP1 ANKRD34B RIC8B DPAGT1 EPHA7 PCNX4 NKX2-4 NECAB1 EPM2AIP1 OTUD1 MAPDA NXPH1 ZDHHC11B ZDHHC2 MYO1E FASTKD5 TUSC1 RILPL2 NUP62 ALPK1 SPTB
DQX1 CCDC117 PPP1R3E NUP88 NAAA ARTN XKR9 APBA2 SMAD6 SLC68A1 RPS6KA2 MYO5B SLC8B1 ADGRG7 ZDHHC8 DOP1B FZD7 CLEC17A EMG1 ZNF668 BMPR2 THRAP3 CLASRP RPS28 CGB1
NR5A1 S100P ANOS1 KDM1B ARFIP2 CUEDC1 ATOH1 CDC42 UPK3B ATRIP NUDT7 WDFY3 CC2D1B TOMM70 AIFM3 TSPAN2 STX16-NPEPL1 ZEB1 MRS2 COPZ1 RPS16 CCDC25 MSH4 KCNIP2 KIAA0232
EXOC4 MRPS5 CEP170 NFATC1 USP20 ARHGAP42 SLC39A13 GPN3 DSP EPHB1 PTPRC KLF6 TXLNG FBXL22 FXR2 TNFRSF13C TRAF3 ABHD8 IGLV3-9 CARHSP1 TBC1D10C GMPS ZNF561 ASCL4 DKK2
GLA IGHD5-12 HMX2 DZANK1 ZNF575 LONRF3 MRPL37 PRTN3 EMC8 UGT3A2 CDCP2 TSC2 SMAD9 EIF1AY ZNF74 ATF7-NPFF WIPI1 ZNF66 MAP4 MAGIX PHACTR4 CIMIP6 OCLN PRXL2B ARL5B
SYCP2 LRRIQ3 RAB21 HLA-C TSPAN13 DNMT3A MAP1LC3B SEC63 ZBBX ZNF337 BSG B2M LUZP2 LIN54 PDE7A CCL18 ARHGEF18 KIFAP3 RILP RAPGEF3 DDB1 SKIL XIAP ISCU GBP3
LRRC49 NFE2L1 TMED5 VTI1A PRDM2 TUBA4A KLHL9 PAH QTGAL RXFP4 LRRC71 FRYL TTC9B SKA2 DESI1 ZNF274 INSYN1 DIPK1B WIPF2 PPP1R3G SRSF4 SLC71A1 IL19 SIN3B TESPA1
C5orf34 HIPK4 BIN2 RINT1 NSUN2 CFAP20 CTC1 ORMDL2 KCTD15 PLCD1 ARHGAP5 BBOF1 SACK1A BNIP2 PCDH15 KDM5D C5orf58 PGLS HOXB5 SIDT1 PCDHB11 ZKSCAN8 MINDY1 CBLB FTSJ3
COL4A3 ZNF524 HARS2 ESRRB SPRY2 BUB1 ARID2 AHDC1 USP3 RPS8 MED16 MOSPD1 PRIMPOL BAD LEPROTL1 CRAMP1 PRPF19 ZNF263 CTBP1 SYT5 KANSL2 LRRC57 ZNF446 SYT3 GNPTAB
LSM6 GUCY1A1 DENND2D ALG2 NDOR1 IL34 ECSIT COMMD2 CTU2 PAAF1 ECE1 SELENOK TMEM185A SOD2 SLC35F6 MALT1 COMMD4 RPS19BP1 MAPK13 MARK1 ELK3 GLYATL1 RND2 ATG7 CENPBD1P
GDF15 ZNF366 CMIP ABCB10 AFG1L RAET1G BAG5 TNFSF11 TTC14 SOCS2 ZNF548 TMEM183A PBDC1 FNIP1 STN1 CCDC158 PRR4 LRRC34 AREG TMC6 ZNF596 ARL8B SP1 NELFA CCN2
SIGLEC10 LRRC36 SLC5A6 HAUS4 CNOT6L STRIP1 OTOR NPAT RAB11FIP1 GTF3C4 ABRACL MT1F NEK4 CAPRIN1 MRPS15 KLK13 COG4 GPI TSPEAR EXOC3 ATP6V1E1 L3MBTL1 C6orf47 SMIM23 MKKS
SERTAD4 ARHGEF10L UBB RHCE CAMK1D PCLAF SGCB CDK5RAP3 SERINC3 PRSS22 GPT RNPEP PSMC4 MINPP1 AMZ1 ANAPC13 MFGE8 CYBRD1 DDHD1 PDGFB SMARCA5 TDRD3 HOPX WWOX H1-10
RRAGD A1CF RGL4 KRABD3 COQ2 FUT8 FITM2 GRM1 TIMM8B PCGF2 SKAP2 CCDC154 ANK3 ZNF324 SMAD2 RALGPS2 AAAS THNSL2 DYNLL1 SYNE1 PPP1R14B PHLPP1 PSMC1 DACT3 NUP160
NTMT1 ZNF549 DERL1 PTAFR TMEM82 SMIM12 N4BP2 TMEM232 KIAA1217 CLCC1 TMEM59 TMEM144 JMJD4 ZDHHC1 RBM10 PCDHA11 DEGS1 LRG1 RHOA ZNF10 GCNT2 PTPN13 ADAMTS19 LUC7L MACROH2A2
USP19 RSPH1 CHST15 MGRN1 PDCD7 OXA1L CCDC163 NPY2R CILP FOXK1 TRIM4 IL7 NRF1 SIDT2 PSMA3 IMP4 RANBP9 LTBP1 KCTD5 ZNF585B PHKA1 EEFSEC POLE2 LRIG2 AMOTL1
TMCC2 SEC61A1 RETREG1 MATN2 SYT4 TRIP4 EIF5B PUS7 TBC1D15 NCOA7 IRF2 TAF6L CEP68 NELFB TASOR FGFR4 WNT10B GPR162 ABR CNOT4 DNAJB6 SGTA FOXN3 GGT6 SNX21
NMNAT3 PCDH8 COX7B CFAP54 TSSK3 TTC7B GLUD1 P4HA3 GET1 NRIP1 GPR156 RAET1L PPARGC1B NEK9 NNMT POLR3A PPP2R1A AGO3 PMFBP1 LYVE1 RGL3 SPRY1 TRAV29DV5 ZBTB10 SEC14L2
ZNF519 CCNK OSGIN1 URGCP BAG4 UBALD2 IPO5 SCD5 CALR KLF11 CKB HECW2 PXMP2 HDAC2 RAB3IP FHIP2B IRAK1BP1 PLA2G4C BEAN1 DDX51 IARS2 UBE2M UXT HNRNPUL1 SYT16
TSKU SLC66A2 KCNK6 FCHSD1 HRAS NDUFB7 RFNG COPS4 GTF2H3 GRAP2 RBM23 DNAH3 ZWILCH VMA12 IK EVC2 TOLLIP CA1 PARK7 CAPN12 EWSR1 EPHX1 EGLN3 ANKRD13C-DT PIGA
TMEM106C PLA2G2C TMX3 MBD5 ARHGAP19 CRLF3 UBE4B CLU FHIP2A SLC44A1 PARN LRIF1 DGLUCY PKD2L2 NCMAP SOX12 FZD8 IAH1 MFAP3 ACTN3 FBXW7 GTF2IRD1 SHKBP1 PLCD3 PHYKPL
SYT7 SMIM26 BLOC1S5 SPEF2 CST9 OSCP1 ENDOV NRDE2 SEZ6 GPHRB MAPKAPK3 CIAO3 UBE2J1 CTPS1 RAB39A MAP4K5 TMEM87A SLC30A4 UBE2B MRPL32 ERBB2 DOCK4 ITGAV RPL35A FBXL16
FOSL1 PAPPA SNAP29 MSRB1 CAPN10 SYNDIG1L CIMIP2C FOXP1 SHOC2 TEKT4 MDK ATP6V1G2 IQGAP1 ZBTB41 NECTIN1 PARP9 TENT4A LRRC14B CARM1 UBE3B ERCC2 LEF1 HSPB1 ADGRA2 PIEZO1
PDE12 MGP SETD1B KICS2 CAMTA2 TFB1M TRIM37 KDM6A CSNK2A1 POLR2E PHF19 EEF1AKMT1 PRKAG2 MCM3AP HAUS6 MCMDC2 MASP1 CPN2 CLK3 MUC12 PHC1 FBLL1 MYCN IRF2BP1 OSBP2
R3HCC1 F2 MORN2 MICOS13 SNAI1 SLC25A14 CELSR3 BEND6 ZNF236 SRGAP2 ZNF503 EQTN NMI NDUFAF1 SLC25A4 CERCAM SLC39A10 PLCXD1 TFF3 GSTA4 NDUFA2 ANKLE1 UPK3BL1 ENO4 LYSMD4
EMB B3GNT4 PARP2 GPR21 NTHL1 WFDC1 B4GALNT1 SON PSMF1 POLE BAZ2A FAM221B SPNS1 TRIP12 SNX8 ABHD16B PFDN5 FBXO32 MCOLN1 SLC1A4 RPN1 P2RY11 MCRIP1 ORMDL3 SMCO4
PAK1 WSB2 FOXL3 ALKBH8 CNGA4 PCGF6 CCDC28B ALG14 HACD2 DSN1 HIRIP3 FBXO30 ZNF823 USP11 CCDC142 TK2 OTUD4 CCDC74A ATP2A1 ARIH2 ZNF804A SLC30A5 MTX1 TXNDC5 CLYBL
ARL6IP6 TKT FZD3 TIRAP BNIP1 FN3K PHOX2A TAGLN2 RNF4 KCNC4 GRWD1 SYCP1 SRP72 ATXN10 CDC25B HIKESHI RABL2A CUL1 TUBA1A TIMCC HES7 APEH ADAMTSL1 LIN28A CPE
COPZ2 NECAP2 PPME1 SLCO2B1 CFAP45 MAFF IARS1 COQ6 NDRG3 VAMP4 UBQLN2 IL23R DRD3 ITGB4 RPL30 MBNL2 PTPN23 IGHJ3 ABCA1 XKR8 B3GNT8 KIF13A STMN3 CSF3R ARFGEF1
GORASP1 CYP2S1 RPS27A SREBF2 RBM11 MSH2 SDHB RAP2C MRPS16 PIGV PISD PSEN2 BTBD2 TSPAN5 MTMR4 ZNF182 P3H1 ACVR2A TCEA2 HSD17B14 CLEC4G KCNIP3 RNFT1 MESD ACSL5
ELF5 KCNRG TGIF2-RAB5IF ZNF628 TSACC DMRTA2 TRPV3 PRKCI ITPR1 CTSD SIRAL2 PDE4DIP USP24 BCAP31 ATP1B3 EVI5L TEX19 IFT172 TMEM63A METTL25 SEPTIN6 HNF4G CFAP97D1 ASIC3 CHURC1-FNTB
SAMD4B BTBD10 KCNH3 ATP6V1D MAP3K14 ORAI2 TMEM161A CYFIP2 PFKFB3 NEU4 KLHL6 ARL13B ESPL1 NDUFA6 MTFMT SLC25A1 COMMD9 CACNA1H LRRC46 HHIPL2 JADE1 WNT4 TMEM192 CCDC197 METTL4
TGFB1I1 HSF2BP AGBL2 CREB5 TMEM121 CTDP1 VPS37A RUFY2 NFKB2 C9orf43 CLCN3 PHYHD1 PELI3 ZNF14 PMAIP1 COA6 RSRP1 PLD2 NRAP MTRR XRN1 ODF2 PLEKHG4B TCP11L2 SELENBP1
TMEM212 STK17B ASIC2 SELENOO NXN SLC25A24 ACADL FKBP15 FOS PLEKHH1 DPM2 TNFAIP2 RNPS1 TECPR2 SVOP UBR2 ZC3HC1 CDKL4 ANAPC4 MCTS1 PCDH9 SPECC1 SLFN13 TP53BP1 CEP135
NOL8 ZNF546 BTRC BACE1 SUPT4H1 CDAN1 YTHDF3 PRDM7 ZSWIM6 ZSCAN5C CROCC RASGRP3 SLC12A4 CCL25 CHCHD7 CRHR1 RBMS2 B9D1 ARL2BP PPHLN1 EFNA5 WDR87 GLRA1 PRKCSH UQCC6
BFSP2 IRF5 TIAM2 BPI PKN3 ZNF70 DIPK2A VARS2 SPTBN4 PSMD5 APC DNASE1L1 RPL18 SCARF1 NKAIN1 CDKL2 HSD17B7 DNAJC28 CDK12 LIMK1 KCNQ5 STYXL1 TTLL3 SSB GPR19
GPR108 NBPF11 BSDC1 APLP2 CAV1 ZNHIT6 HECA NABP2 OCIAD1 KAZALD1 LSM14B RIN1 NRN1L REEP4 SIT1 IL17RD AGPAT5 SIN3A TSG101 GRK6 PEPD PRH1 TUSC2 TAF12 KCNJ2
RGP1 SLC25A26 RAF1 GPKOW GPX4 CFAP68 CAPN7 NEIL1 CREBL2 LRP6 FRY CDK16 MICU1 TTLL4 SNX30 CYCS EBP TYW2 SUMO2 VIM ANGPTL8 SDCBP2 USB1 DPF2 EDF1
SLC5A2 CHRNB2 ATP13A4 STX5 BHLHA15 GCA TRIM47 RPS4Y1 CIMAP1D ZIK1 DUOX1 SIK2 FAM3A RPL35 PGBD2 ANKRD36B ZNF233 PPP2R5D KMT5B MRPL17 ANKRD18B DLL3 PPP2R5A IFI16 LRRC72
TRMT10C C2CD2L PFDN4 S100A6 ARFGEF3 EIF4G3 GPIHBP1 TMEM164 SFTA3 CDKN2AIP CENPF SPECC1L FASTK ELMO1 LAMA1 SLC15A3 MRPL22 PIGBOS1 C1orf52 H2BC13 NIBAN2 BRIP1 IGSF3 ZNF554 BIRC6
GMFG SKOR1 MEAF6 ZNF652 LCA5 COQ8A LYRM9 GALNT7 CHST2 LZTR1 PTOV1 CD6 ZNF776 SREK1 MKNK1 ME3 PNPLA8 MSMO1 GINS4 PPP1R9A ZNF214 MOB3B IGLJ4 HOXB7 CLSTN2
OR4F15 NR2F2 SEC24A PRKACB MYO19 TUBA1C CAPN15 BNIP3 ST20 GNS CEP78 ARHGAP12 ZNF484 DIS3L PRICKLE2 ZCCHC12 TMEM160 ZNF449 ADNP2 NGFR CAND1 IQCE AAK1 PDE2A RNF149
CHFR ANKRD13A CHMP2A ZNF18 RIN3 MGAT4C KRTAP4-2 INPP5F NOP2 CLPX RALBP1 ZNF343 AGA KLHL22 MRPL36 AP2A2 EIF3G LUC7L2 RPL17 LRRC4C INSIG1 DOK3 LRRC28 JPH2 LDLRAD3
TMLHE FHL3 EIF2AK2 POLI POLH NFXL1 PEF1 UQCRQ CIDEB DCUN1D4 DNAJC4 SIX4 FAM177B C5orf63 CILK1 COPS6 SYN3 RAG1 LRRC45 DDX27 VTA1 COX17 CALD1 ADAT2 DTNA
ZNF669 SEMA4D SCN1A ACYP1 ADGRG1 PSMB9 UBE2F-SCLY RNPC3 ISLR E2F3 GAPDH LITAF KLHL42 BET1 PRR23A TIMM10B SNRPD1 NR1D2 FAM149B1 H2AC11 RER1 KIF18B AIP RERGL STK25
NOXA1 MIPEP PDE4D RRM1 TNRC6C RPS6KB2 IQCN APOOL THAP6 ADCY5 ZNF134 TUBE1 BNC1 CALHM5 APC2 FMN2 DNA2 GLTP PRSS35 TAMM41 COL5A1 NEK1 SYNGR1 TRA2A SARM1
FAM219A TBP BPIFC PTDSS1 H2AC4 NPM1 ZFAND4 KHDC1 TUT4 COQ5 PKNOX1 ERMN CCDC80 HASPIN SSR4 TMEM150B TNFSF13B MATN3 YBX3 ZNF276 CCDC194 SCO1 PYROXD1 AREL1 PITPNB
LPAR1 MGA FBXO47 CEP70 ACO2 EPB41L3 BRD8 SYCP2L PCP4 TM9SF1 TGIF2 RYK ILF2 C2orf15 FLNA IRF6 RPH3A DLC1 CAMK2B SPDYA INO80E PLEKHG4 CERT1 CSE1L ELL2
SMARCAD1 PCNT QKI RO60 TYRO3 TRIM50 CCNF RNASE11 ZBTB4 JTB PECR DDN SMG9 STAMBPL1 SERPINB6 MSRA STX4 B3GAT3 MBP EHD2 SERPINF1 RANBP1 GALNT16 GPS1 KLHDC10
BRSK1 RPH3AL KLK12 MMP25 ARF5 TJP3 ZNF132 FCGR2A PRR35 PIAS3 SLC30A1 TMEM105 PFDN2 WDR73 KIAA1328 RNF103 ABHD2 SLC18B1 TMEM53 PRSS51 MAML1 DNAAF4 SLC22A23 BAALC MSH5
ST6GAL2 MIR1915HG AADACL4 CEP85L FAM89B NPW TNIP1 LGR5 SSU72 PCMT1 MUTYH FRRS1 ZNF34 SNU13 SMARCAL1 FAM50A HBEGF HLA-A FYRD1 ZNF547 CFAP161 CFAP92 CELSR2 ZNF77 AVPR1B
KRIT1 RNF38 TM4SF4 ONECUT3 PPARGC1A MSRB3 ALDH3B1 NKX2-8 WDR82 PIK3CG OSTF1 TBL1X PON2 MIMS2 MTA1 VRTN CHRNB1 SYNM NTAQ1 IQANK1 KLF9 ARHGAP40 USP47 C19orf73 ZNF92
TLR10 IP6K2 NATD1 SLC19A2 KRR1 FRMPD1 ZNF497 GPR6 CLEC12A TP53I3 BATF3 MRAS SNAP25 TRPC7 FNDC11 YWHAB CFAP298-TCP10L TEX15 MRPS21 SYNJ2 MAK16 BCL3 KCTD7 FLNB TEKT1
CLEC11A KIF27 B3GNT3 PRR14 ATP5F1C SMPD4 SNAI2 EIF3L PFKFB4 SPATA31G1 ST7L TMEM167A SCTR SDHAF2 TASP1 PRDX2 TSSK6 SYNPO ADH1B RIGI LOXL1 ENO1 ATG9A ZNF527 IFT80
HERPUD1 ZNF740 ZHX2 GPAM VIPR1 SOCS5 PRKCZ DDX17 EIF3A TRDMT1 RARS1 MCM7 CIART BTF3L4 CCDC61 MXD4 ABLIM3 DPYS PADI2 MAZ NRL ZCCHC24 G2E3 SLC38A10 POLR2I
VXN WLS PLS3 SLC24A4 B4GALT7 NDUFAF4 HSPB8 AFMID SLPI NDST2 GVQW3 CRIP2 KRCC1 GTF3C6 AKR1B1 DCTD PRR15 TTL ARMH3 MICOS10 ZNF408 AHCY CRTC2 ANKRD12 C2CD4B
PPIF ATP2B1 TEPSIN CISD1 PDAP1 AEN ZDHHC16 SLX9 NKRF FGR RAB2B ACAD11 WDCP NPR3 GPRASP3 CLN5 INAVA SP140L ZNF45 DNLZ NBPF9 L1CAM DUS1L SPATA17 GCHFR
POMT1 FSD1L MAN1B1 ZNF256 ABITRAM PRR34 HSPA1L PRXL2C GAS6 CORO2B LHX3 ADA2 RPGRIP1 CLIC3 LZTS2 LIX1L TMEM242 DKK1 TRIM8 GSR VSIG8 NPM2 PREX2 TIGD7 TNFSF9
WASHC3 FBXL7 CASP4 TXNDC17 IL15RA DLL1 BPNT2 CELF4 ITPRIPL1 BRWD3 NR2C2 HMOX1 SLC60A2 TRIM33 PSAT1 DRC11 ZNF267 NOP58 EFEMP2 PDRG1 CYP4F3 KBTBD12 HSPB9 CNKSR1 MIX23
KCNT2 ORC4 FLT1 TMF1 TAF1 ANP32E GINS2 KCNQ2 STAU2 C1orf56 TLCD3B TSPAN4 TBC1D2 NIPSNAP3A RSPO1 EYA3 NINJ2 P2RX1 C4orf33 AUTS2 VWDE LRR1 NBEAL2 DCAF1 PEBP1
ZFC3H1 MPZL1 KLF1 SLIT3 SDCCAG8 HILPDA ITPKA SPN NAA20 SLC35F2 OXR1 PARP14 CNKSR3 PFKFB2 FNBP1L CORIN GTPBP8 UBE2T KPNA4 SLC35E2A TRIM39 GRHL1 PHIP RNF11 AMFR
TTLL10 TXNRD1 PLPPR3 CFAP52 STK36 HDAC8 APH1A SLC2A4 COBLL1 SIGLEC6 APLP1 MED12 CCDC30 ZNF160 SAMD14 SYNE2 VBP1 LRP10 APIP TRAF7 NCK1 MLX NIPSNAP1 INPP5K EVI2A
ENPP5 LUZP1 PHKG2 SYCE2 HINT1 KLHL14 GPX8 CDC6 KLHL25 STEAP1 ZNF44 CBX3 IGLJ5 LYL1 GNG5 KLF14 EXOSC4 SERPINB12 NKX3-2 TRAPPC5 PKD1L3 CARD17P CDH4 CLEC5A TSC22D2
C6orf141 CCNB3 NGLY1 WSCD2 VPS36 RNH1 SOCS1 SYNRG HDGFL2 ZNF25 ABCG4 ATAD1 RAB13 AFTPH SVIP RAB4B GNPAT MARCHF7 CTTNBP2 TMC5 SFRP5 FAT1 BTBD18 NOS2 MOB1B
ACYP2 MCAM PTBP2 LOC102723971 DAB2 OGFR LIPT2 SARNP SLC16A8 SCN3B GPR146 PRSS33 DBN1 RPL7A DDX55 IER3 CBLN1 MYO18A ENPP2 MEGF11 PAOX MYOM2 SEMA3G ZNF560 BOC
INTS13 CLIC1 NGRN ALOX15 TBX20 ZNF384 CHRNA5 FUZ CFAP46 ZNF253 SPACA9 AP5B1 GFY CCDC127 ELMO2 MFSD2A UBFD1 OLIG1 ARHGAP18 MCCC1 ALOXE3 HOXD3 SNRNP27 PRP4K DENND4A
SH2D3A DENND3 ADPGK MAN2B2 USP44 NDUFA12 ARRB1 PHLDB1 EPPIN OSBPL7 ZNF429 RAB3GAP1 DHRS9 CADPS PELP1 ZC3H18 TMEM150A PLCB1 COL17A1 COLEC12 MTOR SCAP LCP2 PTH1R GINS3
PDCD11 BRD2 TM2D3 ZBTB6 SLCO4A1 TMEM218 MBOAT4 MKRN3 ALS2 CYS1 SLC12A1 KIR3DX1 ACBD7 ADAMTS5 CZIB SEPTIN9 FOXM1 DCTN6 CELA2B NUDT16L1 BBX ADCY3 SLC10A3 MARCOL ZMYM6
JRK FRMD4A FAM174B PSMA1 MED13 LAX1 ZNF391 HOXD12 UNC5B SLC52A3 FBN2 LRFN2 PNRC1 MCM6 RTN4IP1 ZNF613 MAP1A HEMK1 RPL27 CD2BP2 ABI1 NCBP3 SMARCB1 MRPS25 NCOR2
LDLR APOA5 TMED1 PPP2R2A TLE4 MIS18BP1 ZNF768 LRRC20 DLX4 AMIGO3 TUBGCP6 DIO2 ZNF124 INSIG2 AP1B1 RPRML ZNF787 SPTLC1 MAGI3 ALG1 FSD2 NCAPH PLA2G1B PRPF38A PARM1
GXYLT1 TMX2 OAZ3 PLEKHJ1 AP3S1 ZBTB7C CCDC85C DHRS7 ERAP1 PPM1M CACYBP PCDHB2 DEGS2 DAP3 CAPS2 ZC3H15 LGALS9C TMEM39A ERO1A GRIA1 ZFAND5 SACK1F ARL4C SLC25A17 ZNF789
COQ10A TWF1 CUL9 ADGRE3 SH2D2A PARP6 RNF26 PSMG1 HDIP1 CIDEC CPLX3 ZNF629 NXNL2 RHOD KCNK4 EPB41L2 YPEL1 MYL6B AP1S3 MYH10 DCP2 DBF4 LRRC23 ADGRD1 RBM41
DEPP1 RIOK2 RPL3 CNTN3 MBLAC1 ZSCAN20 POGZ SERPINB10 GRB10 AP3B2 CPNE5 STARD13 DYNLT5 S100A13 ZZEF1 SLC14A2 EIF2S1 ZNF205 VWA7 VRK2 ZNF287 SLC16A7 RAB33A ATP6AP1 GARIN5A
YIPF2 BROX DEDD2 GJB2 ZC3H11A SYTL1 LIN9 DAPK3 RTTN AUH HOXB13 ETV2 MRPS17 PAAT ARF1 KLHDC7A ELOF1 SPTSSA PBK MAMSTR TIMM23 RPL36A-HNRNPH2 NF1 LRRCC1 PHPT1
PVRIG MIA3 B3GNT6 GAB3 CHID1 ELF4 SLC35E2B FGF18 DNM2 ACOT7 GYG2 TMX1 LRATD2 MRGPRF CCDC138 MAML3 PLXNA3 FOXO3 C8orf48 TMTC4 ERBB4 PHB1 TDP1 POLD2 EZH2
GPR3 PLK2 ZNHIT2 ACLY BAK1 POMZP3 MYORG JUN UNC79 LEMD1 MTCH2 CCDC71L ADAM2 MAGI2 PIK3CA PLA1A METTL22 PPP1R10 SFT2D2 ITGAE SERPINE1 U2SURP PPIG SERTAD2 CDK5RAP2
NSG1 MOAP1 LSM4 GRIK5 ERGIC1 TMEM127 PRADC1 ACOX2 C16orf90 FOXQ1 KMO QNG1 SIPA1L1 PI4K2B SELENOF MERTK ANTXR2 CASP10 BDKRB1 THEM6 TXN2 DOK2 FABP6 RPRM CLCNKA
NOP16 NR2E1 HUS1 ILDR2 PMM2 CHI3L1 SPAG8 PLEKHH2 NOD1 HES1 TMUB2 DALRD3 CENPW ZNF84 RAB4A DNAH11 ACSBG1 PLEKHS1 PBX4 COPS7A SMARCC1 SF3B3 USHBP1 CEP164 EIF3B
SNX2 NEIL2 ARHGAP22 DTWD2 LOXL4 CENPO WDR20 METRN HIPK3 USO1 REX1BD BMP2K FAM193A HPS5 IZUMO1 ARNT2 MRPL35 CITED1 NEK8 RSKR RPLP2 SLC6A16 LACC1 SDR16C5 LRTM1
SLC38A11 SHLD1 COA8 EHF PPP3CA KCTD8 TDRD1 USP54 YWHAZ PNPLA3 CFAP107 TARS3 DORIP1 VPS37B TRIM65 KRAS FHL2 HIGD2A NOTCH2 OSBPL3 SMIM35 ENKD1 HADH SETD4 MYCL
RASD1 NOLC1 TRAV22 RIPK1 TUBGCP5 ATP6V1E2 VGLL4 PAPOLG PEX26 SH3RF1 ZNF260 UGT2B7 PCDHA2 ZW10 KAT5 SLC25A38 DNAJC24 CD93 SPRING NBPF3 C10orf90 NIPAL1 TLCD2 SAP130 FERRY3
IL7R ZFP64 HELLS FANCD2 NAPG IL32 SPRED2 TPD52 PTPN14 E2F5 ADARB2 FSIP2 TGFB1 VPS35L FTCDNL1 PSTK SOHLH2 EIF4ENIF1 CLBA1 RXRB TIMM13 TSPAN9 MAP4K2 KIF20A ARID1A
ABHD11 RASGEF1C CDH2 NAXE CHD1L IL37 FADS3 DNAH1 MUL1 SQLE PTCHD1 SKIC2 WEE1 SUOX CYLD ZNF594 TRIM26 CASP7 CCBE1 KANSL3 CNN3 ADAM18 CRISP3 HNRNPK RUNX1
CADM2 ANGPT1 ACSL3 UTP23 TSTD2 FOXN2 TNNI2 UBL5 ZNF483 MTPN UHMK1 TCP1 PARD6G UTP15 SEPTIN1 ARL6IP5 GGCT FAM217B GBA1 SEMA6B TLL2 HNRNPH1 GLE1 TREML1 MARCHF9
PES1 ADCY1 GIPC3 SRM SCCPDH WBP4 SFT2D3 ZBED8 TPTE2 ULK3 KCNJ10 HMGB4 PPM1J CCDC6 PPP4C CTRB2 B4GALT3 TMEM87B TUBB6 RFC1 PGC ZNF675 PRRX2 WDR1 XPOT
DHODH TEDC1 FMN1 METTL17 LMBR1L DNAAF9 MEX3A THOP1 TBXAS1 PTX3 DHX40 LRRC15 KIF17 RING1 KCNMB2 COPS9 SMPDL3B MYO1B HTRA1 KLHL36 ING5 COCH WNT5B IZUMO4 TLN2
CTIF CBY1 SLC26A4 BHMT2 SELENOV PPAT RCCD1 FCHO2 AIMP1 CDADC1 WNT7B NHERF1 HAPSTR1 LRBA JUND CYTH3 CGB2 CDK5R2 KNTC1 LMX1B CACNB4 SAMD9L TMEM248 FSIP1 ATP11A
LACTB EIF2AK4 STYX ACVRL1 ENPP4 BTK CFAP95 RRAGB FKBP10 ERP44 FAM177A1 FAXC PLEKHG3 PNOC PANK2 TPD52L1 DDR2 HMGCR PPFIBP2 ROR1 MXD3 ASZ1 DYNLT1 BIRC3 RIF1
TMEM38A KLF10 ASB8 C1orf162 ZNF445 AP3B1 ZC3H10 RNF130 BMPR1A NCDN DMKN RIPOR3 TEX13C TRIM2 MLH1 TMED7 SHANK3 TFB2M CLVS1 CLTC PRR36 PAQR4 ZNF689 CD164 NR5A2
SOX18 NEK5 SLX4IP PLEKHB2 WDR75 EFCAB7 MED7 TPK1 SLC25A15 NUP188 SLC50A1 ZNF354B ASGR2 CCNT2 TDRD5 PPP2R2C TMEM154 ADAM9 SNAPC3 MADCAM1 RAMAC UNC45A FHAD1 H1-3 APPL1
LDLRAD4 MYO10 MAOA DIAPH2 MYO6 GAB2 FTH1 ASB6 TNFSF13 TGM1 SKIDA1 H2BC12 MAN1A1 NME7 ERI3 ZNF114 OCEL1 CDH24 INPP4B PANK1 GOLGA7B KLHL7 LIMCH1 SYT1 EML2
ZMYND15 NLRP4 IL1RN ROBO1 SPATC1 MUC1 FAM20B LIPH UBE2Z NUDT4 NFATC2IP MZT2A PTAR1 IL1B KRT8 MADD DDHD2 ASPNAT MPZ B3GLCT CNR2 MTARC1 MT-ND5 CORO2A DHX8
F11R ST3GAL4 RTKN2 DDX5 PRPF40A CFAP43 DNAJC2 HSPE1-MOB4 EPN1 FBRS POP5 TMOD2 YME1L1 ZNF597 JUNB MRPS18A RTKN PDE8A ZNF699 ABI3BP CCDC88C FXYD2 AMMECR1 FAM3C APOL3
ZFP36L2 GPAT3 SUGCT CMPK2 TMEM14A LAMP3 CEBPZOS ROCK1 PCSK9 PLAGL1 PYM1 CDC73 ETS1 FAU STX16 GGA2 RBFOX2 ZNF598 NELFCD CACNG8 SORL1 HNRNPL OMG SDHA IFNGR1
PLXDC2 SLC13A3 PNPLA2 COP1 CCDC71 PHF6 WDR90 KBTBD3 MPO CUL7 BCLAF3 SRSF5 ZBTB7B S1PR2 MPC1 MTF1 PDIA6 ZNF211 VASN BRINP3 CBLN2 SDC4 PPP2R5E RPL28 ZNRF3
SMO ASPDH SIX2 CDK15 CYB5R1 ZBTB33 ARHGAP35 SENP8 SKA1 IGFBP3 AMBRA1 FKBP2 ADD3 EBF1 RCC1 CETP PPM1A INKA1 STEAP4 LIMD1 EXOC7 ENTREP1 AFF4 CEP162 HSD11B1L
ASRGL1 KRTAP3-1 IFT25 CPNE3 TGM2 POLR2J3 KMT5A PARL CCDC157 SH3BP1 TSPYL4 RAC2 INSR ATG16L1 NEURL4 MNT PIGU CCN3 MICALL2 TTC7A EVL LRSAM1 TULP2 KIFC2 C5orf15
FCER1G CCHCR1 TTC38 PPP2R2D RNF144B SGF29 CCDC18 USP13 AK7 CFAP251 GZF1 MRPL12 PRIM2 RIPOR2 TSLIG1 RELCH EFHC1 SPAG5 YWHAE RPL18A HDAC9 LY96 DLD POGLUT2 ATG4D
ANXA2R VPS16 WDR33 SRSF12 VAMP1 TRAPPC2 RNF150 DARS2 GGT5 MED31 SAXO4 CCSAP AGL OSR1 ZNF879 DCBLD1 GATAD2A TPRG1 H2BC5 RAB7B NOM1 DNTTIP1 HOXD1 DLX6 WDPCP
TRAPPC8 TRIM7 RPS23 MRPS23 SCARF2 TENT2 MIR9-1HG GAREM2 PIGR TRIP10 ZNG1A ATP8B3 CBARP MARK3 FYCO1 KHK ARMC10 GFER GFOD1 HNRNPA1 TAF10 RAB5C SCAMP2 CCDC7 ODF2L
PSKH2 KCNN4 GLRX3 ARHGEF39 DAG1 EGFR IFT22 MTSS1 PMEL EFL1 ATP5MC2 DUSP22 RANBP2 AP1S2 METTL8 FAIM2 LCN2 FH PSMB4 TELO2 CD209 CITED4 MFSD1 ANAPC2 APEX2
EPPK1 PTPN6 NOP9 DDA1 PADI3 BCL2L10 LASP1 HAMP ENDOU SLC9B2 IP6K3 MECR SRA1 SNX10 DPF1 CASP2 CASKIN1 ARPP19 PALLD LAMB2 SLC17A6 LPAR2 NDUFS3 U2AF1 CDC50A
ALDH2 COPS5 RPL22 RRP9 CELA3B PLAG1 R3HCC1L BBLN OFD1 KRTCAP2 PXT1 TEAD1 ELOA RNF225 ALMS1 TRIR CFAP221 ZNF208 ZNF425 TMEM35B TEX9 IFI44 TREML4 FZD6 UBXN7
SCAF8 HEPH NEU3 NRARP SEC24B DYNC2LI1 IRX6 CCT4 ITGB3BP PSG6 LRRC75B POLG2 ARMC1 MAP9 PGM1 FGF11 H2AC12 TNPO3 ANKMY2 RNF10 KIAA0825 PIWIL2 BTBD3 CASP1 DPPA2
BEX2 GABRA4 WDR38 PRKRA ATP5ME IGSF6 GIGYF1 TMEM101 NLRP1 FIZ1 MRPL50 TIMM23B ACCS PPP1R1C ANKZF1 LTBP3 SCO2 MEN1 PPP2R3B ZBTB44 PADI4 ZNF680 IMPG2 FTSJ1 NDUFC1
PPCDC FARSB PPP2R2B RPP25L ZNF850 PAGR1 NR1I2 SEMA4F RAPGEF5 ZBED5 GFI1B MND1 C5orf22 ATG101 TSLIG3A CRYBG1 EXOSC6 DDX19B JAG2 MORN3 POU2F1 ACTR8 EXOSC5 TEX28 RAB11A
ABCD3 ITM2C TMEM255A SBNO1 LMNTD2 PALB2 NPC2 FUBP1 PURA DIXDC1 PTPRH MED6 HACD1 ENTPD6 CEP44 CCDC34 NBPF14 SLC1A3 CCDC102A PNPLA6 DEPDC5 HAUS7 MEF2A RESP18 MFN2
TESC CRBN RAB5A SEMA3E ZNF770 B3GALNT1 TUT7 TATDN3 PRR5 ARMCX5 DDX47 AAMP DENND1A ZNF875 CCN1 RPS6KC1 GSDMA SMIM14 TDRD7 ABHD13 BLCAP OSBP HAGH HGFAC B3GALT2
PAPSS2 EFS CYP24A1 ADAM23 CEACAM21 GRAMD4 ENOPH1 VNN2 TFEC SLC18A1 UTP25 LMF1 LNP1 FKBP1A DTD2 DHX35 UAP1 ADAMTS15 TRAC DNAJC1 CUL3 DRG2 FAM181B TFF1 IKBIP
DCPH1 ETFBKMT NPEPL1 ITFG2 RNF170 USP29 ST14 SEMA7A PPP1R3C YAE1 DPPA5 ARIH1 SIM1 CDC27 RPL11 DAW1 MT-ND4L PHF12 C1orf159 MORC3 RNASEH2C DNAJC3 ARL8A ABLIM2 ABCA5
TMEM59L SDF2 TAF13 PPIA ZFP69B MRPL55 PKP1 ADRA1A ZNF175 CTCF FAM9B CCDC159 RNF139 FEZ1 PARP15 GLB1L3 HES4 GEMIN7 EMP1 ABCF1 BCO2 LAT CAGE1 AZIN2 VAV3
RPUSD1 SCNM1 TENT5B C20orf203 CFAP144 NRXN1 U2AF1L4 PDLIM1 SMG7 REC8 NBPF26 PITRM1 GFI1 CHCHD10 RGS2 PCDHGC3 SAT2 FGFR1 TCTN1 COPE SLC41A1 SS18 RANBP3 AHNAK ADCY9
SLC40A1 ULK4 C12orf57 ZNF584 SLC36A1 PNCK SLC35A3 URM1 DTX4 PLEKHF1 MTHFR ZNF143 HSD17B11 B3GNT7 LHFPL6 C12orf56 WBP11 PLA2G4B DPYSL5 FOLH1 BCL2L2 ATXN7L1 ZGRF1 TYRP1 PFN4
ADARB1 MAPK14 TM7SF2 R3HDM2 SEMA3D SPTY2D1 BEND5 BMF HJV FAM168A SCARB2 LEAP2 MYO18B ZNF461 WDR18 FAF2 CARD10 CEBPD ARHGAP31 TRIM9 INPP4A TMIGD3 GLDC ILKAP IKZF3
SELPLG ELP1 RRP1 KCNS2 ZNF813 MRPL45 TARM1 PGAP2 AKNA UBE2S CCDC181 GALNT18 GRIN2C RBM43 CBR4 ITLN2 SCIMP SNRNP70 SLC25A32 POTEH LMOD1 CORO6 PRKG2 EIF4E ZNF852
SIPA1L2 CYFIP1 CLDN6 COL25A1 RPL36 BRME1 EIF3J PTGS1 RABL6 DDX1 PNPLA1 C9orf72 WDR48 TYMS OGA DRC3 PAF1 GTF2H1 MBIP ANO8 ARID4B FGGY TTI2 RABEPK DCAF4
RGS9BP OAS2 EVI5 TRIQK NEDD4 CSDE1 ELOC DUSP1 REPS2 CNOT11 TMEM204 S100A8 SMPDL3A TRIM67 UQCRFS1 OPRK1 AK6 ATP13A2 CDNF GEMIN2 CTNNA1 KEAP1 RALGPS1 NPFFR2 GEMIN4
GSPT1 SPC24 PDZD7 TLN1 C18orf21 MEF2D KLHL35 CLK2 ANKLE2 DCAF10 CEP83 PALM EPS15 NEK6 PRLR PIGT GPANK1 TASOR2 SELENOT RPS6 HOXA13 USP25 ZNF646 B4GALT6 RNASEH2B
CATSPERE TBC1D17 FANCL IGBP1 DNAJB13 WDR91 METTL2B CROT MRPL3 FASTKD4 GIN1 TRAF4 CALB1 VDAC1 RBM39 CARD16 B4GALT5 ABCC12 XYLB RAP1A TIFA GABRB2 RBMS1 TRAV30 RBM5
RBM42 MAFA MT-ND1 DLX5 DEDD ANO5 SPTBN2 NUB1 TRAPPC12 SLMAP SLC16A6 POLDIP2 LMO7DN LYPLA1 SLC44A3 ZFYVE26 BPIFB2 PLSCR4 IQSEC3 CHMP5 NHEJ1 ADAT1 SCPEP1 GPR107 ACADVL
USP28 LY6K DHX38 ZNF574 ZBTB43 TRAJ45 EPHA10 CADPS2 ZNRF2 TBPL1 ATG4A NCKAP1L ZNF726 MRPL40 FBXL13 COMMD5 GPR176 SETX CAMK2D MT-ND3 ATF7IP2 ANKS1A ADRA1B MT-ND2 ZSCAN18
BRINP2 CSPP1 PROX2 TBX18 TRMT1 MCCC2 MFF SH2B2 TCF7L1 ERICH6B HACD3 SYT6 CTSG OLFM2 ALOX12B MLEC ARSA DRC10 LSR GPAT4 MTFP1 EAF1 ZNF518A UBE2K CCDC183
ERC2 RP2 LILRA2 REXO4 PMM1 UBE2W MNAT1 SLAIN2 ADCK1 KDM2B RNF125 MED10 CCDC38 GAPT EIF5 NAA80 PPFIA3 ETAA1 MEX3C SEC22B IKZF5 MUC20 MED12L FHL1 TBPL2
ESR2 ESPN RRH ZNF69 YLPM1 VPS35 PPP1R16B PCDH12 BTN2A1 THUMPD3 IER3IP1 PBXIP1 MIIP BDH1 ERAL1 DHX34 HK3 ESYT3 NFIA ADAMTS3 XRCC5 SRD5A1 SRRT MTDH NCAPD2
CCDC32 WASHC2A TIGD4 INSYN2B TRIM15 ZNF385B ITGA2B PATJ GOLT1A CNEP1R1 C17orf67 BLMH ACTA2 CLC FAM90A1 CDC42BPG KCNK10 MLC1 MTLN RNF181 MRPS26 TTPAL LMBRD2 AVIL PSMD6
PPM1G ZNF569 S100A14 ZXDC PDS5A ACP6 OBSCN-AS1 TRMT61B GEN1 TRAPPC1 NIPA1 GNGT2 BMAL1 VKORC1 GPR68 CXorf65 PTK6 WDTC1 CTNNBL1 RNF187 DYNC1H1 RPL41 PPP1R3F CTPS2 DUSP12
CNOT9 NHP2 ZNF577 TNFSF8 NTRK1 PHETA2 ASB2 BTBD7 CNPY3 PGBD4 PKP3 PHC3 SBSPON RASL10A PCBD2 HPX USP38 PPP1R12B STPG3 SHC4 GZMM BCL6B SLC25A29 CXCL1 TCF24
EXOC2 MORC2 CPT1A RACGAP1 UNC13B MLLT1 XRCC4 LRRC17 RHOB UBR3 CCDC66 BRD10 CDC42BPB DIMT1 KCTD11 PPP1R27 ZNF404 B3GALT5 LIMK2 CYSLTR1 FAM13B ZDHHC24 PA2G4 KIRREL3 TRMT61A
FKSG49 HLA-B IGHM FANCI CDH23 NEIL3 SNRK TH ZNF177 CLCN7 ANGEL1 TM7SF3 SEL1L3 CARMIL2 MRPL2 MYLK3 TRERF1 MC3R TM2D2 PRAG1 C1orf53 SPACA1 VPS37C SRGAP1 ADPRM
PTPA PPP1R3D ZNF12 CALU HSPA13 ERVFRD-1 PSMB6 MMP10 SCAF4 PAXBP1 GRIN1 TRPV2 MT-CO3 KDM3A MAG CTNS OGFOD2 NEK7 PAN3 LARP1 PDXP WDFY2 ISM2 TNFRSF19 SPPL2A
PI4KA BIRC5 ABHD18 PAWR SYVN1 KRT23 TRMT112 TMED4 PRSS1 PAX7 COL16A1 IPPK ZNF808 RAP2A USP51 DLG4 HOXB9 WDR45B NFKBIL1 PEX11B CTU1 TLR7 NUP54 FDX1 GNPDA1
SWI5 DHRS2 AKAP10 CHP1 CYP27B1 MSX1 SPATA12 PAX9 PON3 SYN2 SAMD12 OTUD6B EOMES DNM1L CARS2 EXO1 SPINK2 TPI1 NCAPH2 LIMS1 PGAP1 ACSL1 ITGAL RPL36AL FAM107B
COG8 SLC34A3 DKKL1 ADSS2 PIK3R4 C9orf152 NAA38 FNDC8 SIGLEC7 FGFR1OP2 RAB33B PRMT1 OS9 SLC26A7 FAM184A PRDX3 RMND1 SLC71A2 RRAS RGR PRRC2A RHOBTB3 STK24 ZNF599 HAPLN1
RBM25 RPL38 E4F1 AZI2 UBOX5 TOMM40L ERGIC3 PLOD3 FGFRL1 CRCP SP3 THYN1 CSRNP2 PLCG1 PLA2R1 ZNF736 MFAP1 SUGP1 CPED1 PRR23C ZBTB45 LBH SNX25 SAP30L HNRNPH2
